Organism: Homo sapiens
Source: ChEA3 tissue library, prostate
Content: genes co-expressed with the factor in samples of this tissue

Co-expressed genes (300):
MROH7, RP11-814E24.1, BORCS8, KCNJ6, PPIAL4G, MYLK3, FLRT2, HLA-V, POU2AF1, BTBD19, GABRA2, KCNJ5, CDKL1, AC073065.3, ARL10, RBMS3, SEPTIN7P2, TNR, STK33, SLC14A2, PCSK5, KRT26, SSTR2, SLC35E3, SLC9A4,
KLRD1, GADL1, IGHVII-30-43, CSTPP1, ZNF793, PARP15, ZC3H11D, SPN, RP11-402K9.1, KCNE4, AL023806.1, SHROOM4, RP11-536C10.3, RP1-76C18.1, KCNK6, NEGR1, ZNF66, HYKK, GPR82, ZNF519, ANKLE1, WTIP, KYNU, YAF2, CYB5R4,
ACOT11, ZNF445, CCDC122, MTO1, PEAK1, FAM228B, ATP10B, RP11-153M7.3, PCDHA4, MYORG, ERVW-1, CHST12, RILPL2, RP1L1, C4BPB, CDH8, RP5-1000K24.2, FAM241A, FGF13, ALG11, RPS6KA5, AKR1B15, RP11-307A17.2, CCDC125, SCART1,
MAB21L3, ZNF19, AP1M1, LINC02898, CRYBB2P1, ZSCAN30, ABCC9, GZMB, SLFN12L, SHISA9, TPH2, FUT2, TCAF2, INO80C, ATXN3, TOGARAM2, ADAMTSL3, ASB3, HERC2P8, ORC4, DCDC1, AC008072.1, SHANK1, MTRFR, PGM5P2,
CACNA1A, AC079753.4, C12orf76, CYB5R5, ZNF471, CSMD3, TMEM45A, CLN5, GNRHR2, EYS, KIR3DX1, RPAP2, ATP9B, GTF2IRD2, KIAA2012, REL, HNRNPA1P54, ZNF26, PARP11, INTU, PRKCB, EPB41L4A, RP11-47I22.4, HERC2P5, KLF8,
APOL4, TMEM182, EPPIN, L2HGDH, FSIP2, ACKR2, BEST3, CAPS2, SPMIP7, HELB, HHLA1, FAM221A, CLN3, OLA1P3, PDE6A, MGAT4C, WDPCP, CYP3A5, MIPOL1, TCTN1, CDKL5, PPP2R2B, ABHD12B, MBD5, HLA-L,
CCDC90B, CACNG8, C4orf36, RP11-455G16.1, TTC7B, KLHL33, KCNV1, ADGRF2P, CCDC30, SRD5A1, ADAM32, ACBD7, FCAR, FBXO15, GOLGA8J, SULT1B1, MCF2L2, ABCA9, SLC27A5, NOPCHAP1, LRRC57, KIAA1328, NECTIN4-AS1, ZNF660, RP11-10O17.1,
C15orf40, RP11-308D16.2, RABGAP1L, KPNA5, TMEM212, REV3L, SCD5, FRK, GSG1, CD226, ZNF562, GLIPR1L2, C5AR2, KLHL6, CNKSR3, ZNF670-ZNF695, XKR9, CT47A12, FCF1P5, AP000347.2, HTN3, HLA-DQA1, TBC1D8B, DPY19L2P2, NIBAN3,
METTL21A, PLEKHA5, ACSM2A, ZBTB8B, ZNF347, MAGI2, RP11-452D2.2, ZNF665, XKR4, NME7, ZNF850, CA5A, DYNAP, SHC4, SMG1P7, DDHD1, CATSPERG, C2CD3, ODF2L, ZNF470, CACNB4, USP8, UNC80, LRMDA, TFPI,
AC009299.4, ZNF506, HOOK3, CCDC169, HINFP, SPATA31G1, ZNF200, NTRK3, LAIR1, ASTN2, SPTLC3, BLOC1S6, AC009060.1, B4GALNT2, WHAMMP3, C5AR1, GABPB2, PPP5D1P, ALPK1, HTRA4, RDH16, OR2H1, TAF8, SMAD2, ZNF713,
ADGRE2, IRGQ, TLCD2, HYDIN, OPHN1, ZNF70, C8orf34, ZNF439, ZNF891, PLA2G4C, FAM227A, PIEZO2, RP11-749H20.3, AMER2, AC007326.1, SPACA6, MYO15A, TEX9, NEDD4, ANKS4B, ZNF397, MED9, HTN1, GYG2P1, ZNF37BP,
CFLAR, CTC-281F24.3, NOTCH4, RASEF, RAD51D, NLRP12, ZNF383, RNFT2, GALR1, TMC2, RP11-638L3.4, ZNF333, RPGR, ZNF483, MOSPD2, RGS12, COL6A5, MAS1, ITIH5, CEP112, RP11-216M21.1, SFI1, BCAS3, MACROD2, PPARA

Transcription factor: ZNF585B (zinc finger protein 585B)
